Transcription factor: NR2F6 (nuclear receptor subfamily 2 group F member 6)
Species: Homo sapiens
Database: ChEA3 tissue library, upper GI
Content: genes co-expressed with the factor in samples of this tissue

Co-expressed genes (300):
RABL6 CEP170B CLUH USP35 RP11-80H5.5 EPPK1 NUTM2G CAPN15 C17orf100 FOXD2 FBXL19 ARHGEF16 THEM6 ARHGAP23 INTS1 SCRIB UBE2FP1 LLGL2 NHSL3 TBC1D2 RP11-544M22.13 U2AF2 CCDC87 TEKTIP1 LRRC45
ESRRA HR MICAL3 GPR75-ASB3 TOR4A EFNA2 HOXA11 SACK1H RAB19 DGKZP1 NECTIN1 NAPRT RNPEP PTBP3 PTPRF CYP26C1 UGT1A3 RP11-12J10.3 TNRC18 LRP10 MBOAT7 RPS6KA1 FBXW5 AC129492.1 MYO1D
DOT1L AGRN NDOR1 DGKQ PLEC PSKH1 TUBAL3 SREBF2 ZNF219 RP1-4G17.5 MYH14 DTX2P1 PKP3 LIMK2 ABR HELZ2 RP11-141C7.3 SNRNP70 NRARP KLK4 DDX54 PAK6 RP11-443P15.2 HOXC12 CA7
TMEM238 SEPTIN9 SOWAHA PLCB3 RAVER1 GAK ANAPC2 ARHGEF5 ANKRD30BL GCN1 OR2A13P ARFGEF2 FASN RP11-603B24.2 CCDC71 ZIC5 SLC38A10 IRAK1 EIF4HP2 TMEM250 LGALS3BP RP11-807H22.6 KIFC2 TEDC1 TINAGL1
CES3 RP11-77K12.1 CBLC HNRNPUL2-BSCL2 RPTOR SPINT1 NOTCH1 LETM1 DUX4L9 GRIN1 DLX3 HMGA1 SLC34A3 BICDL2 UGT1A9 SPR RP11-1007J8.1 EIF4G1 CDSN ABCA2 ZNF511-PRAP1 PRXL2B ALDOA ACLY RP11-314N13.10
RP11-110J1.2 ZBTB7B RP11-1223D19.5 MINK1 RP5-1061H20.3 CLDN4 NPY4R HCFC1 ZNRF2 PLEKHG6 CDHR1 RP11-5A19.5 DAB2IP LMNA DHCR24 ARHGEF34P GPT SLC26A6 TRAPPC10 HOXA10 CDX1 LAD1 JUP LETM1P2 AC024937.4
CTD-2547E10.3 MUC4 F8A3 SLC35F6 PSORS1C2 RPS6KA4 ABHD16B RP11-641C17.1 SPATA46 P4HB NACC1 CTD-2012J19.1 ALG1L8P CNOT12 ADCY6 PHGR1 RP11-334A14.2 ELMO3 PCNX3 LSR AC093162.5 RP11-382N13.3 CAPN1 ITGB4 CES2
DUSP8P2 VDR ATP2A3 MRM1 KIF1C PTGES2 ARHGEF10L GPC1 SACK1G ST14 RP11-565P22.6 STEAP3 DADB-127H9.10 DAZAP1 AP5Z1 WNK2 ACTN4 AJM1 NADK ACSS2 NUMA1 TFAP2E ZBTB7A AC017028.1 CC2D1A
TST NEU4 KIAA0753 RNF31 EEF1A1P24 MTCL2 ZNF488 CDX2 ELOA2 MROH6 ITGA3 TTC7A RP11-823P9.3 GIPC1 PVRIG2P UGT1A4 ATP1A1 RXFP4 MAPK8IP3 AC005838.2 PROB1 FCGBP PLCD3 RP11-766H1.1 SLC38A12
NGEF MLEC ATOH1 TSSK6 VARS1 KIAA1671 SP8 AC013268.3 SRCAP TRIM28 POM121 RAPGEF1 ANGPTL8 MST1R RP11-697N18.2 TTLL12 VPS51 MPST TRBV29OR9-2 NXPE1 RP11-386M24.1 RUSF1 SKOR2 RP11-578F21.6 GAL3ST2
FKBP8 SLC6A7 ABCA7 RHOD XXBAC-BPG246D15.9 FLOT2 UNC13D AGPAT2 RP11-47A17.2 HCG4P3 FOXE3 KB-1247B1.1 CDC42EP3P1 RP11-434H6.2 NOXA1 RPS3P2 URAD TRIM11 SMG5 MUC2 MYO7B H3-4 AIFM3 PRR22 SBF1
AMN RIPK4 GSG1L NUP210 ZNF965P UQCRC1 HIRAP1 TP53TG5 RP11-451H23.1 SPMAP2L PRB1 RAB11FIP5 RXRA TNFRSF14 GRAMD4 SDHDP2 SDHA RP13-39P12.2 MYL6BP1 GRN KCNA6 SLC7A1 RPS4XP14 CROCC REXO1
